Organism: Drosophila melanogaster
Source: FlyBase gene groups

Members (6):
Ir47b, Ir48a, Ir51a, Ir56e, Ir60c, Ir60f

Gene group: Ionotropic receptor pseudogenes (IR-PSD)
Identifier: FBgg0000125
